Organism: Homo sapiens
Source: Human Phenotype Ontology gene annotations

Genes with this phenotype in their diseases (2):
- FGFR2 (fibroblast growth factor receptor 2): Crouzon syndrome (OMIM:123500)
- IL11RA (interleukin 11 receptor subunit alpha): craniosynostosis and dental anomalies (OMIM:614188, 2/2)

Further genes annotated to more specific terms (7):
ALX4, EDNRA, EFTUD2, MSX2, POLR1C, RPS26, SLC25A24

Phenotype: Craniofacial dysostosis
A characteristic appearance resulting from defective ossification of craniofacial bones.
Identifier: HP:0004439
Synonyms: Crouzon syndrome
Parent terms: is a Abnormality of the face; is a Abnormal skull morphology
Child terms with annotated genes: Mandibulofacial dysostosis (4); Congenital craniofacial dysostosis (3)
